abnormal neuron differentiation
Mus musculus, Mouse Genome Informatics, Mammalian Phenotype annotations of single-gene genotypes

abnormal growth or development of the cells of the nervous system that receive, conduct, and transmit impulses

Identifier: MP:0009937
Parent terms: is a abnormal neuron morphology; is a abnormal nervous system development; is a abnormal cell differentiation
Child terms with annotated genes: abnormal axon guidance (108); premature neuronal precursor differentiation (14); abnormal radial glial cell morphology (42); abnormal Purkinje cell differentiation (7); abnormal axon pruning (8); abnormal axon fasciculation (24); impaired neuron differentiation (14)

Genes whose perturbation gives this phenotype (124):
- Nr5a1 (nuclear receptor subfamily 5, group A, member 1): Nr5a1<tm1Klp>/Nr5a1<tm1Klp> PMID:12727442
- Prkab1 (protein kinase, AMP-activated, beta 1 non-catalytic subunit): Prkab1<Gt(RRR454)Byg>/Prkab1<Gt(RRR454)Byg> PMID:19217427
- Sox2 (SRY (sex determining region Y)-box 2): Sox2<tm2Skn>/Sox2<tm3Skn> PMID:15240551
- Lhx6 (LIM homeobox protein 6): Lhx6<tm1Vpa>/Lhx6<tm2Vpa> PMID:22710612
- Neil3 (nei like 3 (E. coli)): Neil3<tm1Bjor>/Neil3<tm1Bjor> PMID:22065741
- Ccdc88a (coiled coil domain containing 88A): Ccdc88a<tm1Mat>/Ccdc88a<tm1Mat> PMID:21632933
- Gnb1 (guanine nucleotide binding protein (G protein), beta 1): Gnb1<Gt(prvSStrap)4B8Yiw>/Gnb1<Gt(prvSStrap)4B8Yiw> PMID:20186915
- Pex11b (peroxisomal biogenesis factor 11 beta): Pex11b<tm1Sjg>/Pex11b<+> PMID:21954064; Pex11b<tm1Sjg>/Pex11b<tm1Sjg> PMID:21954064
- Elavl4 (ELAV like RNA binding protein 4): Elavl4<tm1Okn>/Elavl4<tm1Okn> PMID:15764704
- Hprt1 (hypoxanthine phosphoribosyltransferase 1): Hprt1<tm1.1(CAG-Smpd1)Jhkh>/Hprt1<+> PMID:23770692
- Ttl (tubulin tyrosine ligase): Ttl<tm1Wehl>/Ttl<tm1Wehl> PMID:15899979
- Tlr2 (toll-like receptor 2): Tlr2<tm1Aki>/Tlr2<tm1Aki> PMID:17704767
- Llgl1 (LLGL1 scribble cell polarity complex component): Llgl1<tm1.1Vv>/Llgl1<tm1.1Vv> PMID:15037549
- Mcph1 (microcephaly, primary autosomal recessive 1): Mcph1<tm1.1Zqw>/Mcph1<tm1.1Zqw> PMID:21947081
- Ferd3l (Fer3 like bHLH transcription factor): Ferd3l<tm1Yono>/Ferd3l<tm1Yono> PMID:20460368
- Rbfox3 (RNA binding protein, fox-1 homolog (C. elegans) 3): Rbfox3<tm1a(EUCOMM)Hmgu>/Rbfox3<tm1a(EUCOMM)Hmgu> PMID:27701470
- Hoxa2 (homeobox A2): Hoxa2<tm1Ipc>/Hoxa2<tm1Ipc> PMID:10230789
- Phox2a (paired-like homeobox 2a): Phox2a<tm1.1Sgu>/Phox2a<tm1.1Sgu> PMID:21752929
- Zbtb20 (zinc finger and BTB domain containing 20): Zbtb20<Tg(PDGFB-APPSwInd)20Lms>/0 PMID:17478722
- Hoxb1 (homeobox B1): Hoxb1<tm1Brd>/Hoxb1<tm1Brd> PMID:8967950; Hoxb1<tm2Brd>/Hoxb1<tm2Brd> PMID:8967950; Hoxb1<tm1Mrc>/Hoxb1<tm1Mrc> PMID:8898234; 1 more
- Apaf1 (apoptotic peptidase activating factor 1): Apaf1<tm1Her>/Apaf1<tm1Her> PMID:10656767
- Hspa5 (heat shock protein family A (Hsp70) member 5): Hspa5<baffled>/Hspa5<baffled> PMID:22821687
- Trim9 (tripartite motif-containing 9): Trim9<tm1.1Slgu>/Trim9<tm1.1Slgu> PMID:24778312
- Ptch1 (patched 1): Ptch1<wig>/Ptch1<wig> PMID:21305688
- Ncam1 (neural cell adhesion molecule 1): Ncam1<tm1Cgn>/Ncam1<tm1Cgn> PMID:17682066
- Sema3a (sema domain, immunoglobulin domain (Ig), short basic domain, secreted, (semaphorin) 3A): Sema3a<tm1Mcf>/Sema3a<tm1Mcf> PMID:18032673; Sema3a<tm1Mcf>/Sema3a<+> PMID:18032673
- Mboat7 (membrane bound O-acyltransferase domain containing 7): Mboat7<tm1Arai>/Mboat7<tm1Arai> PMID:23097495
- Kif7 (kinesin family member 7): Kif7<tm1.2Hui>/Kif7<tm1.2Hui> PMID:19549984
- Gdf11 (growth differentiation factor 11): Gdf11<tm1Clf>/Gdf11<tm1Clf> PMID:12546816
- Insm1 (insulinoma-associated 1): Insm1<tm1.1Jga>/Insm1<tm1.1Jga> PMID:21284846
- Arfgef1 (ARF guanine nucleotide exchange factor 1): Arfgef1<Gt(CSH465)Byg>/Arfgef1<Gt(CSH465)Byg> PMID:28414797
- Vit (vitrin): Vit<tm1Koth>/Vit<tm1Koth> PMID:25331329
- Asah1 (N-acylsphingosine amidohydrolase 1): Asah1<tm1.1Jhkh>/Asah1<tm1.1Jhkh> PMID:23770692
- Trp53bp2 (transformation related protein 53 binding protein 2): Trp53bp2<tm1Xlu>/Trp53bp2<tm1Xlu> PMID:20619750
- P2ry2 (purinergic receptor P2Y, G-protein coupled 2): P2ry2<tm1Bhk>/P2ry2<tm1Bhk> PMID:16365320
- Pitx2 (paired-like homeodomain transcription factor 2): Pitx2<tm2Sac>/Pitx2<tm2Sac> PMID:14975719
- Lamc1 (laminin, gamma 1): Lamc1<tm1Umr>/Lamc1<tm1Umr> PMID:12122064
- Psen1 (presenilin 1): Psen1<tm1Shn>/Psen1<tm1Shn> PMID:9160754; Psen1<tm1Shs>/Psen1<tm1Shs> PMID:12391611; Psen1<tm1Mpm>/Psen1<tm1Pcw> PMID:15207348
- Spg21 (SPG21, maspardin): Spg21<tm1Mchan>/Spg21<tm1Mchan> PMID:26978163
- Nefm (neurofilament, medium polypeptide): Nefm<tm1Mvr>/Nefm<tm1Mvr> PMID:14662746; Nefm<tm1Mvr>/Nefm<tm1Mvr> PMID:14662745; Nefm<tm1Milg>/Nefm<tm1Milg> PMID:22553027
- Tamalin (trafficking regulator and scaffold protein tamalin): Tamalin<tm1.1Tes>/Tamalin<tm1.1Tes> PMID:22396401
- Cdkn1b (cyclin dependent kinase inhibitor 1B): Cdkn1b<tm1Mlf>/Cdkn1b<tm1Mlf> PMID:16705040
- Fgf2 (fibroblast growth factor 2): Fgf2<tm1Doe>/Fgf2<tm1Doe> PMID:11320217
- Pax6 (paired box 6): Pax6<Sey>/Pax6<Sey> PMID:16950124; Pax6<Sey>/Pax6<Sey> PMID:15548580; Pax6<Mhdaaey18>/Pax6<Mhdaaey18> PMID:15548580
- Dlg5 (discs large MAGUK scaffold protein 5): Dlg5<tm1Vv>/Dlg5<tm1Vv> PMID:17765678
- Bdnf (brain derived neurotrophic factor): Bdnf<tm1Lfr>/Bdnf<tm1Lfr> PMID:8137432
- Chd7 (chromodomain helicase DNA binding protein 7): Chd7<Gt(S20-7E1)Sor>/Chd7<+> PMID:21596839
- Ptprf (protein tyrosine phosphatase receptor type F): Ptprf<Gt(ST534)Byg>/Ptprf<Gt(ST534)Byg> PMID:16488625
- Numb (NUMB endocytic adaptor protein): Numb<tm1.1Zili>/Numb<tm1.1Zili> PMID:11412999; Numb<tm1.1Ynj>/Numb<tm1.1Ynj> PMID:10841580
- Tert (telomerase reverse transcriptase): Tert<tm2.1Rdp>/Tert<tm2.1Rdp> PMID:21113150
- Hnrnpa3 (heterogeneous nuclear ribonucleoprotein A3): Hnrnpa3<em1Ionsz>/Hnrnpa3<em1Ionsz> PMID:32321712
- Sox11 (SRY (sex determining region Y)-box 11): Sox11<tm1.2Llei>/Sox11<tm1.2Llei> PMID:23483698
- Hoxb13 (homeobox B13): Hoxb13<tm2Mrc>/Hoxb13<tm2Mrc> PMID:12679105; Hoxb13<tm1Mrc>/Hoxb13<tm1Mrc> PMID:12679105; Hoxb13<tm3Mrc>/Hoxb13<tm3Mrc> PMID:12679105; 1 more
- Elp2 (elongator acetyltransferase complex subunit 2): Elp2<em2Bjw>/Elp2<em2Bjw> PMID:33976153
- Gcm2 (glial cells missing homolog 2): Gcm2<tm1Hoso>/Gcm2<tm1Hoso> PMID:21765423
- Pak3 (p21 (RAC1) activated kinase 3): Pak3<tm1.1Rpo>/Y PMID:31943058
- Ptf1a (pancreas specific transcription factor, 1a): Ptf1a<tm2Macd>/Ptf1a<tm2Macd> PMID:18198335
- Arhgap32 (Rho GTPase activating protein 32): Arhgap32<tm1Taki>/Arhgap32<tm1Taki> PMID:16716191
- Efna2 (ephrin A2): Efna2<tm1Jgf>/Efna2<tm1Jgf> PMID:15713841
- Tnik (TRAF2 and NCK interacting kinase): Tnik<tm1Grnt>/Tnik<tm1Grnt> PMID:23035106
- Plxna4 (plexin A4): Plxna4<tm1Hfu>/Plxna4<tm1Hfu> PMID:17296555
- Prnp (prion protein): Prnp<tm2Edin>/Prnp<tm2Edin> PMID:16492732
- Vax1 (ventral anterior homeobox 1): Vax1<tm1Grl>/Vax1<tm1Grl> PMID:15590934
- Tlr4 (toll-like receptor 4): Tlr4<lps-del>/Tlr4<lps-del> PMID:17704767
- Ranbp1 (RAN binding protein 1): Ranbp1<Gt(S17-6E1)1.1Sor>/Ranbp1<Gt(S17-6E1)1.1Sor> PMID:25452572
- Uchl5 (ubiquitin carboxyl-terminal esterase L5): Uchl5<Gt(OST447189)Lex>/Uchl5<Gt(OST447189)Lex> PMID:21048919
- Ntrk2 (neurotrophic tyrosine kinase, receptor, type 2): Ntrk2<tm2.1Mini>/Ntrk2<tm2.1Mini> PMID:15372074
- Wls (wntless WNT ligand secretion mediator): Wls<em1Jgg>/Wls<em1Jgg> PMID:34587386; Wls<em2Jgg>/Wls<em2Jgg> PMID:34587386
- Dpysl3 (dihydropyrimidinase-like 3): Dpysl3<Gt(IST14728H3)Tigm>/Dpysl3<Gt(IST14728H3)Tigm> PMID:25225289
- Pde4b (phosphodiesterase 4B, cAMP specific): Pde4b<enu1H>/Pde4b<enu1H> PMID:26272049
- Nes (nestin): Nes<tm1Dopa>/Nes<tm1Dopa> PMID:20963821
- Mbd1 (methyl-CpG binding domain protein 1): Mbd1<tm1Fhg>/Mbd1<tm1Fhg> PMID:12748381
- Hes1 (hes family bHLH transcription factor 1): Hes1<tm1Fgu>/Hes1<tm1Fgu> PMID:8543157
- Myd88 (myeloid differentiation primary response gene 88): Myd88<tm1Aki>/Myd88<tm1Aki> PMID:17704767
- Ptbp2 (polypyrimidine tract binding protein 2): Ptbp2<tm1.1Rbd>/Ptbp2<tm1.1Rbd> PMID:22802532; Ptbp2<Gt(NPX210)Byg>/Ptbp2<Gt(NPX210)Byg> PMID:22802532
- Foxa2 (forkhead box A2): Foxa2<tm1Dnl>/Foxa2<tm1Dnl> PMID:8069910
- Fgf13 (fibroblast growth factor 13): Fgf13<em1Xuzh>/Y PMID:34184986
- Polb (polymerase (DNA directed), beta): Polb<tm1Koy>/Polb<tm1Koy> PMID:10716939
- Map3k12 (mitogen-activated protein kinase kinase kinase 12): Map3k12<tm1.1Lewc>/Map3k12<tm1.1Lewc> PMID:21893599
- Rbl2 (RB transcriptional corepressor like 2): Rbl2<tm1Mru>/Rbl2<tm1Mru> PMID:9806916
- Ret (ret proto-oncogene): Ret<tm1Giro>/Ret<tm1Giro> PMID:17372903
- Smpd1 (sphingomyelin phosphodiesterase 1, acid lysosomal): Smpd1<tm1Esc>/Smpd1<tm1Esc> PMID:23770692
- Zbtb18 (zinc finger and BTB domain containing 18): Zbtb18<tm2.1Haok>/Zbtb18<tm2.1Haok> PMID:23395638; Zbtb18<tm1Haok>/Zbtb18<tm1Haok> PMID:23395638
- Jag1 (jagged 1): Jag1<Ndr>/Jag1<Ndr> PMID:20081190
- Tdo2 (tryptophan 2,3-dioxygenase): Tdo2<tm1Tnak>/Tdo2<tm1Tnak> PMID:19323847
- Hnrnpab (heterogeneous nuclear ribonucleoprotein A/B): Hnrnpab<Gt(AV0462)Wtsi>/Hnrnpab<Gt(AV0462)Wtsi> PMID:22332140
- Reln (reelin): Reln<rl>/Reln<rl> PMID:7127145
- Pak4 (p21 (RAC1) activated kinase 4): Pak4<tm1Amin>/Pak4<tm1Amin> PMID:14517283
- Dll1 (delta like canonical Notch ligand 1): Dll1<tm1Gos>/Dll1<tm1Gos> PMID:20081190; Dll1<tm1Gos>/Dll1<tm1Gos> PMID:9109488
- Ptma (prothymosin alpha): Ptma<tm1.1Got>/Ptma<+> PMID:28122138
- Trp53 (transformation related protein 53): Trp53<tm1Tyj>/Trp53<tm1Tyj> PMID:16260494
- Lmx1a (LIM homeobox transcription factor 1 alpha): Lmx1a<tm1Ics>/Lmx1a<tm1Ics> PMID:21752929
- Foxc1 (forkhead box C1): Foxc1<tm1Blh>/Foxc1<tm1Blh> PMID:19879845; Foxc1<hith>/Foxc1<hith> PMID:19879845; Foxc1<hith>/Foxc1<tm1Blh> PMID:19879845
- Nefh (neurofilament, heavy polypeptide): Nefh<tm2Dwc>/Nefh<tm2Dwc> PMID:14662745
- Id4 (inhibitor of DNA binding 4): Id4<tm1Mais>/Id4<tm1Mais> PMID:15469968; Id4<tm1Fsky>/Id4<tm1Fsky> PMID:15882580
- Rb1 (RB transcriptional corepressor 1): Rb1<tm1Tyj>/Rb1<tm1Tyj> PMID:12529408
- Fkbp8 (FK506 binding protein 8): Fkbp8<tm1Kei>/Fkbp8<tm1Kei> PMID:18459960
- Nos1 (nitric oxide synthase 1, neuronal): Nos1<tm1Enik>/Nos1<tm1Enik> PMID:12886012
- pal: pal/pal PMID:21305688
- Tbx1 (T-box 1): Tbx1<tm1Bem>/Tbx1<+> PMID:15084464; Tbx1<tm1Bem>/Tbx1<tm1Bem> PMID:15084464
- Cdkn2c (cyclin dependent kinase inhibitor 2C): Cdkn2c<tm1Bbd>/Cdkn2c<tm1Bbd> PMID:16260494
- Nr2e1 (nuclear receptor subfamily 2, group E, member 1): Nr2e1<tm1Rev>/Nr2e1<tm1Rtyu> PMID:18235445
- Fmr1 (fragile X messenger ribonucleoprotein 1): Fmr1<tm1Cgr>/Fmr1<tm1Cgr> PMID:20386739
- En1 (engrailed 1): En1<tm1Gld>/En1<tm1Gld> PMID:10477289
- Neurog2 (neurogenin 2): Neurog2<tm2Fgu>/Neurog2<tm2Fgu> PMID:16705040; Neurog2<tm5(Neurog2)Fgu>/Neurog2<tm5(Neurog2)Fgu> PMID:16705040; Neurog2<tm4Fgu>/Neurog2<tm4Fgu> PMID:18448566
- Fev (FEV transcription factor, ETS family member): Fev<tm1Esd>/Fev<tm1Esd> PMID:12546819
- Gsx2 (GS homeobox 2): Gsx2<tm2.2Kc>/Gsx2<tm2.2Kc> PMID:19709628
- Phgdh (3-phosphoglycerate dehydrogenase): Phgdh<tm1.1Shfu>/Phgdh<tm1.1Shfu> PMID:14645240
- Smarca1 (SNF2 related chromatin remodeling ATPase 1): Smarca1<tm1.1Pick>/Smarca1<tm1.1Pick> PMID:22516202; Smarca1<tm1.1Pick>/Y PMID:22516202
- Gli2 (GLI-Kruppel family member GLI2): Gli2<tm1Alj>/Gli2<tm1Alj> PMID:16950124
- Ngfr (nerve growth factor receptor (TNFR superfamily, member 16)): Ngfr<tm1Jae>/Ngfr<tm1Jae> PMID:18032673; Ngfr<tm1Jae>/Ngfr<+> PMID:18032673
- Foxg1 (forkhead box G1): Foxg1<tm1M>/Foxg1<tm1M> PMID:12151532
- Pcnt (pericentrin (kendrin)): Pcnt<Gt(RRU388)Byg>/Pcnt<Gt(RRU388)Byg> PMID:25220058
- Npy1r (neuropeptide Y receptor Y1): Npy1r<tm1.1Wpg>/Npy1r<tm1.1Wpg> PMID:12859678
- Met (met proto-oncogene, receptor tyrosine kinase): Met<tm2Cpo>/Met<tm4.1Cpo> PMID:12397180
- Olig3 (oligodendrocyte transcription factor 3): Olig3<tm1Tre>/Olig3<tm1Tre> PMID:15769945; Olig3<tm1Qiu>/Olig3<tm1Qiu> PMID:18829970; Olig3<tm1Tre>/Olig3<tm2(cre/ERT2)Cbm> PMID:19088088
- Sfrp2 (secreted frizzled-related protein 2): Sfrp2<tm1Sato>/Sfrp2<tm1Sato> PMID:16950124
- Kidins220 (kinase D-interacting substrate 220): Kidins220<tm1.2Fces>/Kidins220<tm1.2Fces> PMID:22048155
- Ntf5 (neurotrophin 5): Ntf5<tm1Par>/Ntf5<tm1Par> PMID:10681461
- Gcm1 (glial cells missing homolog 1): Gcm1<tm1Hoso>/Gcm1<tm1Hoso> PMID:21765423
- Cacng2 (calcium channel, voltage-dependent, gamma subunit 2): Cacng2<stg>/Cacng2<stg> PMID:8229188
- Nde1 (nudE neurodevelopment protein 1): Nde1<tm1Caw>/Nde1<tm1Caw> PMID:15473967
- Fst (follistatin): Fst<tm1Zuk>/Fst<tm1Zuk> PMID:12546816
- Gdpd5 (glycerophosphodiester phosphodiesterase domain containing 5): Gdpd5<tm1.1Itl>/Gdpd5<tm1.1Itl> PMID:21943603

Further genes annotated to more specific terms (169):
Auts2, Ntn1, Unc5d, Gpr34, Wdfy3, Prokr2, Zfp521, Musk, Mapk8ip3, Kif20b, Ptprt, Fkrp, Thoc2, Chn1, Efhd1, Syn3, Crppa, Gdap1, Eml1, Dmd, Mir592, Ntrk1, Celsr3, Ephb2, Dlx5,
Stmn2, Klf7, Vamp7, Chst14, Usp22, Pafah1b1, Ncald, Fezf2, Id2, Kdm2a, Rora, Thap1, Robo3, Dcc, Epha4, Sema7a, Ephb1, Dclk1, Pde6b, Mesp2, Efnb2, Lrrk2, Rtn4, Ptprs, Nr4a3,
Gap43, Chn2, Ephb3, Upf3b, Pex10, Syne2, Dync1h1, Rs1, Lemd2, Robo2, Lama1, Wdr62, Tubb3, Ror1, Erbb3, Nrp1, Map3k1, Nucleolin, Pax2, Lhx5, L1cam, Nfia, Crb1, Mib1, Neurod1,
Tmem161b, Bhlhe22, Cdk14, Celf2, Trim71, Tbc1d24, Prph2, Gphn, Epha8, Gnat2, Cbll, Aipl1, Litchi, Skor2, Plxnb2, Mycbp2, Sh2d3c, Shtn1, Rtn4r, Rhoq, Robo1, Cntn1, Hes5, Gata3, Nrg1,
Lamb2, stu, Efnb3, Pycr2, Nkx2-9, Prdm8, Cntf, Mettl14, Gatad2b, Adgrg6, Cdk5r1, Ngef, Mapt, m4Sapc, Plxna3, Cnr1, Ebf2, Kif2a, Igf2bp1, Fezf1, Zfyve26, Clp1, Ascl1, Bloc1s2, Srrm4,
Crtac1, Megf8, Itgb8, Avil, Map1b, Sox10, Adgrg1, Mnx1, Mmp24, Atoh7, Adrb2, Enah, Pianp, Mirc20, Nrn1, Phox2b, Silc1, Dscam, Kif26a, Cpeb4, Bax, Gpm6a, Bmpr1b, Erbb2, Nrp2,
Nr1d1, Vax2, Basp1, Gli3, Atp2b2, Brinp1, B4gat1, Hspg2, Enpp2, Pomgnt1, Pomgnt2, Nmnat2, Cbs, Nr2f1, Sema3f, Lepr, Fbxo45, Gpr37l1, Foxp2
